# UMUC9

Organism: Homo sapiens
Source: Harmonizome dataset DepMap CRISPR Gene Dependency
Set type: cell line
Association: gene-cell line associations by sensitivity of cell line to gene knockdown
Measurement: relative cell proliferation

Bladder Urothelial Carcinoma cell line (Cancer Dependency Map)

Genes (810):
TIMP4 MKRN2OS CAND2 HDAC11 TMEM40 SH3BP5 MKRN2 SNN CYP2C19 ADGRE3 GRAMD4 CD274 SPATA31A1 TNFRSF6B ACADVL CRYGN LRRC3B IFT122 MBLAC2 OR5V1 ACOT9 SPR WNT7A OR2A12 CCDC149
FBXL3 FGD5 FIZ1 HECTD2 MAP3K19 TBC1D12 ALDH4A1 GYPC TLL1 DCUN1D3 EPS15 PLD1 ZAP70 PCDHA4 CCDC124 NRAP GPR151 EDA2R DSE APOE C9 HM13 TAS2R40 AFAP1L1 RSPO2
CTIF PRSS36 APBA3 B4GALT5 STK35 AGMAT CD93 ZNF600 ERAP1 DIAPH2 SLAIN1 SLC24A3 LRRIQ4 ZNF419 NES TECPR1 XPNPEP1 TDRD3 RNLS ADD3 RTP3 IQSEC1 ASIC5 PSME4 CMPK2
ADH1B LRRCC1 XPO7 UBQLNL RNF175 PPARG CKMT2 COL25A1 CDA C21orf58 GPR37L1 BMP6 MAGEH1 CCL4 MMP9 NR2C2 MYLK2 TMED3 EFNB1 AGRN CLDN14 ZNF491 GABRR2 AP2A2 DUOX2
OR1M1 C11orf87 ASCC2 CCNDBP1 DHX32 COL21A1 LRRC2 SLC10A7 SLC36A2 MLKL BCL6 ZNF558 SNCAIP WDR54 FCRL3 SRPX2 SNRPN CLNK EDNRB TMEM86A NEURL2 GRIN3A PLA2G4D IL36R CYP26A1
RBKS THBS1 ZNF688 MSGN1 NEURL1 EPM2AIP1 NEO1 ZNF728 PNOC PDE9A SIGLECL1 ZBTB37 CCDC74A GOT1L1 EDEM1 TMEM176B CLCA2 LRAT SUSD3 EOLA2 LPO TMEM190 SPATS2L ANKRD13B ZDBF2
MADD CDK2AP2 KPNA7 CCL1 AVEN LRRC10B TAS2R38 FAHD1 SASH1 IL18R1 CAPN6 ZNF101 CRYBA1 TSHR ZSCAN31 CAV3 TTLL4 LARGE1 PDF SEMA3C SMAD9 TMEM213 REM1 NDRG1 SMAD7
FAM163A CPEB1 C6orf132 LPIN2 HGH1 TFAP2C SCG2 LARP1B SCUBE3 PTPDC1 NRG2 HIP1R ADAMTS4 APOF OR1N2 MAB21L2 VGF GDPD5 ZNF836 OR1L4 ARHGAP31 STAB1 OVGP1 CFAP126 FAM3A
SMIM24 CIITA FGF22 CYP26B1 SFT2D2 PRLR TXNDC8 TCHH KLF2 RBM47 VEGFB RITA1 PLAC8L1 ONECUT2 VMAC GDF15 FSD1L COMTD1 NR1H3 DDIT4L CDHR3 HPGD SLC2A13 RXRA XYLB
FBXO21 PEX26 ABCA6 CNTN3 SOX4 SPIN4 HMCN1 CHRNA2 RUSC1 RAB2B ZNF154 FOXL2NB RAB23 LYG1 SPRYD7 MRM1 KDM5B PCDHGC5 PAQR6 NGB OR52B2 HDHD5 PYCARD C1orf116 ANKRD53
BID TXNIP MLNR SKIL ENAH SDHAF3 PALMD USP47 SH3BGRL SLC35C1 FBXL8 IFI6 RNF169 LY6G5C GYPE VCF1 DEFB127 CCS EYA3 NFKBIB TRPM5 SIGLEC5 GALNT8 TBX6 KLK15
DRD4 CIDEC SLC27A2 PCDHGA9 FMN1 NT5DC1 CBX5 MYOF ZBTB5 MOGAT1 CREG2 REG1A NOX4 POMT2 AKNAD1 ADGRA2 COL2A1 MMP3 PLXDC1 GABRA3 GLOD4 CALCA TYW1 CCR4 OR5P3
CHLSN WDR83OS NOAZFP C2CD4D GRM2 MAP4K4 GRK2 TTC33 LRRC14 OR56A3 FGD3 HIPK4 CFAP276 PLA1A MID1 NCOA6 RPUSD2 THEM5 EPN3 PACC1 NIPSNAP3A ASB10 RNF126 ERLIN1 KYAT3
MS4A10 EPB42 MS4A12 C22orf31 COTL1 MARCHF8 EGR4 CD84 DNASE1 MKI67 LRRC14B GDF11 ZNF843 VIPR2 IL12RB2 WDR38 PSMD9 SRSF12 ASB13 ANKRD10 XPA STRA8 REEP1 BORCS5 PSRC1
TM9SF4 MAGEB6 RNF151 TTLL11 ACSM5 SULT1C2 NINJ1 FCHO2 CYP7A1 WHAMM LRRTM2 GMDS DUOXA1 KREMEN2 EHD4 FAM186A EVA1A PUS10 CSRNP3 TMEM82 XCL1 EPN2 MEX3A BSX CPNE2
MMP21 DPRX EPHX2 SLC25A34 USP13 NUDT1 DMD RRAD ANP32E TGFA VDAC3 SPATA33 MICAL1 TMEM236 ST7 DNAJB2 SFMBT1 MMP23B RAF1 SOCS2 OR8J3 BRWD3 FAM209B TBX10 KRTCAP2
RAD54L2 KBTBD6 SFRP5 DIRAS3 NBEAL1 PNLIP PDK4 SERP2 DIPK2B SNAP47 ARHGEF9 CLDN25 PDE8B KRT84 CLPP TRIM3 CHRNA10 RNF181 RNF31 PCDHGA10 KRT76 TM4SF20 GPR148 OTOG RFX5
SNX20 WNT2B KRT85 TRIP11 CP PHF13 FAM20A RPH3AL AOC3 AHR CAPS C5orf24 ACTBL2 PEX6 CEACAM3 ATP7B DIP2C ADCK1 ARPC1B HJV TEAD3 PGBDF RASGRP2 MAS1L TP53I13
POGZ PRLHR LAMB4 MYO9B MGAM SETX FRG2C ZSWIM2 SULT1A1 NALCN TAF9B GUCY1B1 CLEC2A CD48 PTPN21 SACK1C RAB40A HBE1 HPS3 SEMA3D GBX1 CYTH4 HMOX2 SULF2 SLF2
SLC7A13 H3C6 ALDH16A1 MGAT5 HEPHL1 ZMAT1 STEAP2 METTL25B ZNF416 FAM174A ZNG1A FADD LTK NECAB3 ATXN1 CER1 PBXIP1 ITSN1 FSBP KCNJ13 CBLL1 TGFB1I1 ST3GAL5 NECAB1 SLC6A20
IRF2BP1 LRFN4 SNX1 CALD1 SDC1 CBLN4 C1QTNF4 TTC24 GARNL3 RGS16 AIP YIPF2 STAG1 HCFC2 AFM ATM MTMR8 PIP5KL1 ROR2 ETAA1 SHCBP1 H3-3B PNRC2 SRRD CEP78
LRP12 SLC16A3 GALNT11 TMEM134 ARHGEF3 SPATA3 INO80E ASB6 TBC1D10C DRAM2 ART1 MGLL ADAMTS14 CISD3 RHOV FIRRM VANGL2 SSH1 PCGF6 GGA2 RGL4 MAP2 CD55 TRAPPC13 QTRT1
MGAT4A ATP6V0A1 CXCL13 A3GALT2 ACOT12 PVRIG THEM4 PEX11B HDAC8 SMIM8 NTM TMPRSS11B CCM2L NAA30 VWA1 SLC9A4 PLVAP TRPM4 LUZP4 SPPL2C GNAZ NIPA2 APRT GPR15LG SLC25A28
AVPR1A DMAC2L CSRP1 GIMAP4 RADX SPART SERINC4 YAF2 SMIM18 FAM217B OR7C1 SEPTIN11 ZBTB43 VIPAS39 CSMD3 CACHD1 MIER1 TMEM151B UBL7 TDG SOWAHB KLHL6 DPH7 PRDX6 PCDHA2
DGCR6 RAB41 CXorf38 TPSD1 USP19 GALE TCF19 DENND1A IL1A BCHE SERPINC1 RANGRF TRAM2 NUDT2 ZNF260 FA2H IFIT1B FAHD2A KRT72 AKR7A3 SORCS3 TMEM235 ADGRA3 HTR3D HNF1B
SSR3 DDI1 LIMS2 OTUD1 CD58 THBD TMEM117 TMEM250 PCBP4 ARHGDIG DACT2 OR9G4 MAMDC4 NEGR1 TSSK4 RIPOR1 FAM170A HEMGN MMRN1 USP11 CLTB C19orf81 STX6 NRXN2 MYO15A
TAOK2 FFAR1 SWI5 PLAGL1 TRIM50 CSF1R PGAM5 KLHL2 POTEH NSMF CYB5R4 EIF2AK3 ST8SIA5 COG7 CSF2 PPP1R12C EDA TRIM4 DFFB ICA1 MYO18A L3MBTL2 B3GNT5 RELL2 MEAK7
FABP2 ARAP1 ZNF780A PPM1B PICALM ADRM1 CHRM4 ANKRD16 ZFP57 ZFYVE21 CRACDL TLCD1 ATOSA TXNDC11 HEATR4 MDFIC TEKTL1 WDFY1 TMEM169 TATDN3 CSNK2A2 ZNF783 ZNF845 PCNX3 IFNA16
ATP2B3 AP1G2 SP4 FCAR ZNF232 ICAM4 CRACR2B TEK PABIR1 APBA2 TRIP13 SYCE2 BCAT2 DRG1 LRFN5 SRA1 PTPRN2 NLGN3 HES6 PYGL SIGMAR1 PABPC4 RDM1 ACSM4 INSYN2A
CUEDC2 GRIN2A LINGO1 ANKS1A MOB3B CLPB IVD METTL2B OR8H2 GSTZ1 RABIF FGF2 USF2 LRGUK TLR5 UAP1 INS THOP1 SH3TC2 PEX7 NPTX1 RERGL CCNY KLF7 FBXO24
TIMM8A GJB7 PRUNE1 WDR86 SDF2L1 AMIGO1 KIF2C KIF9 CD180 ACAP2 TSTD1 IDUA MBIP IDI2 TMEM42 FBLN2 PTRH2 STAC2 C3orf38 IQCF6 PRRX1 HP1BP3 POPDC3 HEPACAM2 CALM3
RCE1 NLRP4 NPM3 KRT25 HSPB7 ATP4A SLC4A5 CREB3 ETV7 LRRC74A AVL9 ST8SIA1 LSP1 CLVS2 ADAP1 CRACD TRO MIB1 LCT ROBO1 BCL2L13 RHOH GLDC B3GLCT DRAP1
FAM131A AGGF1 SNX29 DUSP16 GXYLT1 EIF1B ARMC10 FOXK1 UGCG TRIM44

Link: https://depmap.org/portal/cell_line/ACH-001416
